Transcription factor: ZNF26 (zinc finger protein 26)
Species: Homo sapiens
Database: ChEA3 tissue library, breast
Content: genes co-expressed with the factor in samples of this tissue

Co-expressed genes (300):
HNRNPA1P54, PPARA, YIPF4, EML6, ZC3H8, NEGR1, PLCE1, GDPGP1, FOXP1, GTF2IP13, SHOX, NR6A1, GPM6A, BTBD7P1, CADPS, NTNG1, WIPF3, ZNF333, LMOD3, CD47, RAD54L2, PCDHGA10, DNASE1, CHST12, RNF168,
ZNF268, ASB15, ALG14, UBE2W, PIAS2, RP4-569D19.5, SAG, TTC28, SLC2A4, RP11-229P13.2, FAM184B, RP11-694O4.1, ME2, TPH1, TNRC6B, MLLT3, PPM1K, WIPF2, C5orf63, GTF2H5, CDH6, SLC35E3, MTO1, RP11-24B13.2, TMEM192,
Z97634.3, RP11-356M20.2, RBM22P2, ZNF562, RP11-154D6.2, SCYL3, FGF8, CACNA1A, ZNG1C, SLC24A2, ZNF70, VTI1BP1, CCNI2, ORAI2, PHKG1, RPLP0P2, RP11-953B20.2, ZNF397, FAM107A, SRSF6, USP8, TRAPPC5, SLC3A1, GPR62, PCBD2,
AC013470.8, P2RY11, ANKS1B, RP11-315D16.2, BRICD5, GABPB2, CRB1, ZNF891, OPA3, BTBD9, ZNF383, RP11-111M22.2, RPS6KA5, DMAC2L, ZNF506, TFDP2, RAD51D, GTF2IRD2, TEN1-CDK3, HLA-DQA1, HMGN5, ATXN3, CA5A, COL19A1, ZNF500,
BICC1, SPATA4, RP5-994D16.11, HSPA4, KLHL34, FGF12, ACOT11, CNR2, MAVS, SPATA17, C2orf92, CDIN1, SCAND2P, CTC-479C5.12, ERCC4, C12orf43, ZNF154, HEMK1, HIF3A, ZNF793, RSPH3, XPNPEP3, SLC25A16, SCRG1, RILPL1,
LY6G5B, MORN1, AP4S1, SLC60A2P1, MORN3, ZNF546, CHST6, ST8SIA1, FEM1A, FAAP24, AGO3, RP3-399J4.2, SNX22, ZDHHC24, SCLY, METTL2B, TREH, ASB3, PDZD7, HINFP, PGBD4, AAK1, CPEB1, NEK8, FBXL18,
CTD-2369P2.10, CFLAR, RP11-255B23.1, AC004386.4, HOXC9, SPATA33, EFCAB11, POLR1G, RIC3, AC006509.7, CRPPA, SRGAP1, VPS53, SYT14, LYRM7, ARID3A, WTIP, SKIL, MTRFR, GK5, ST3GAL2, ZNF430, L2HGDH, TOGARAM2, ZNF566,
INTS6, CCR10, INTU, DNAL1, AC000367.1, ABRAXAS1, ASLP1, NIBAN3, ZNF665, CYB5R5, ZNF445, GPALPP1, MIDEAS, COA8, RP11-38O23.4, GRK4, LRRC57, C3orf62, ZNF674, NOPCHAP1, SDCCAG8, PCDHB1, KLRD1, RP11-345J4.5, LRIG2,
ZNF419, HELB, FKBP14, ZNF611, ZNF850, ZNF713, NPFFR1, TRMT9B, MPV17L, TCEANC2, C5AR2, EP400P1, ABHD18, ZNF493, EXOSC6, CYP3A5, SLFN12L, CCDC30, THAP6, MPLKIP, MDM4, GPR82, DPPA4, ZNF414, GARIN2,
IBA57, ZNF688, DAPK2, CSPG4P12, RP11-734E19.1, NPIPB4, ASPA, SMAD2, CROCCP3, ANK3, HYKK, CERS5, ZNF785, NANOG, ODF2L, SCAI, TFAP4, PLEKHA3, YAF2, AC243587.1, HMGN2P5, PPP5D1P, ACSF3, TMEM236, MCF2L2,
C2orf81, SLC7A14, RAB41, ZNF280B, ZNF829, ZNF8, RP11-324H7.1, RP11-617J18.1, MRPS5, CNOT6L, CCDC180, FBXO48, SIX3, NSRP1, DRAXIN, RP5-928E24.4, NFATC2IP, RP11-44F14.1, AC156455.2, KLHL7, ZBTB25, PLCXD1, LINC02210, SLC25A37, NQO2,
NKAP, CTC-534B23.1, ALG11, SYCE1L, MAPKAPK5, CRYBB2P1, TVP23C, UBXN2A, PLD5, TCF23, ZNF667, EXPH5, KPNA5, MSH5, ZFP14, ZNF765, ZNF554, RP11-362F19.2, TRIM38, WDR31, PSPN, POU5F2, SEC14L6, AP1M1, ZNF100
